HSD17B4 (Homo sapiens): relations recorded in curated interaction databases

HSD17B4 interacts with ABCC6 (BioGRID) [PMID 29704455]; ACAA1 (BioGRID) [PMID 22939629]; ACTB (HPRD) [PMID 8547189]; ADRB2 (BioGRID) [PMID 23798571]; AFG1L (BioGRID) [PMID 35831314]; AGPS (BioGRID) [PMID 34079125]; AHCY (IntAct) [PMID 28877994]; ALDH16A1 (BioGRID) [PMID 31536960]; ANAPC2 (BioGRID) [PMID 34079125]; ANLN (BioGRID) [PMID 31586073]; APEX1 (BioGRID) [PMID 28986522]; ARFGAP2 (BioGRID) [PMID 35831314]; BAG1 (BioGRID) [PMID 34428256]; BAK1 (BioGRID) [PMID 21988832]; BICD2 (BioGRID) [PMID 28718761]; BIRC3 (BioGRID) [PMID 30948266]; CARS2 (BioGRID) [PMID 31536960]; CASP9 (BioGRID) [PMID 21988832]; CAT (IntAct/BioGRID) [PMID 22939629, 29568061]; CCDC8 (BioGRID) [PMID 24711643]; CD274 (BioGRID) [PMID 32941674]; CDC73 (BioGRID) [PMID 27462432]; CDK7 (IntAct/BioGRID) [PMID 21988832, 36042349]; CFTR (IntAct/BioGRID) [PMID 26618866, 36012204]; CLPP (IntAct/BioGRID) [PMID 26058080].
HSD17B4 interacts with COL6A1 (IntAct/BioGRID) [PMID 30021884]; CORO1C (BioGRID) [PMID 31536960]; CTTN (IntAct) [PMID 28877994]; CUL4B (BioGRID) [PMID 28225217]; CUL7 (BioGRID) [PMID 24711643]; CYB5R1 (BioGRID) [PMID 31536960]; DDRGK1 (BioGRID) [PMID 32807901]; DECR1 (BioGRID) [PMID 26344197]; DHFR2 (BioGRID) [PMID 34079125]; DHX16 (IntAct/BioGRID) [PMID 30021884]; DHX9 (BioGRID) [PMID 31536960]; DLAT (BioGRID) [PMID 31536960]; DLD (IntAct/BioGRID) [PMID 29128334]; DLST (IntAct/BioGRID) [PMID 29128334]; DUSP22 (IntAct/BioGRID) [PMID 27880917]; DUSP4 (BioGRID) [PMID 27432908]; E2F1 (BIND) [PMID 12808131]; ECT2 (BioGRID) [PMID 31586073]; EEF2 (BioGRID) [PMID 26344197]; EFTUD2 (BioGRID) [PMID 28515276]; EGLN3 (BioGRID) [PMID 26972000]; EMC2 (BioGRID) [PMID 31536960]; EPRS1 (BioGRID) [PMID 31536960]; ERBB2 (IntAct/BioGRID) [PMID 35384245]; ESR2 (BioGRID) [PMID 29509190].
HSD17B4 interacts with FASN (BioGRID) [PMID 33961781]; FGD5 (BioGRID) [PMID 33762435]; FGFR3 (IntAct/BioGRID) [PMID 35384245]; FGFR4 (IntAct/BioGRID) [PMID 35384245]; FIS1 (BioGRID) [PMID 22939629]; FLT1 (IntAct/BioGRID) [PMID 35384245]; FLT3 (IntAct/BioGRID) [PMID 35384245]; FOS (IntAct/BioGRID) [PMID 26496610]; G3BP1 (IntAct) [PMID 34901782]; GABARAP (IntAct) [PMID 20562859]; GABARAPL1 (IntAct) [PMID 20562859]; GATA4 (BioGRID) [PMID 35182466]; GRB2 (BioGRID) [PMID 19380743]; GRHPR (BioGRID) [PMID 22939629]; GSK3B (IntAct/BioGRID) [PMID 17353931, 30711629]; HACD3 (BioGRID) [PMID 31536960]; HECW2 (BioGRID) [PMID 24163370]; HNF4A (BIND) [PMID 14988562]; HNRNPD (IntAct/BioGRID) [PMID 26496610]; HNRNPU (IntAct/BioGRID) [PMID 26496610]; HSPA8 (BioGRID) [PMID 32687490]; HSPD1 (BioGRID) [PMID 31536960]; IDH1 (BioGRID) [PMID 26344197]; IKZF1 (IntAct/BioGRID) [PMID 28514442, 33961781]; ILF3 (BioGRID) [PMID 31536960].
HSD17B4 interacts with IMMP2L (IntAct/BioGRID) [PMID 31617661]; ITSN1 (IntAct/BioGRID) [PMID 32203420]; JUN (IntAct) [PMID 25609649]; KARS1 (BioGRID) [PMID 31536960]; KIF14 (BioGRID) [PMID 31586073]; KIF20A (BioGRID) [PMID 31586073]; KIF23 (BioGRID) [PMID 31586073]; KRAS (IntAct) [PMID 30194290]; LARS1 (BioGRID) [PMID 31536960]; LMTK2 (IntAct/BioGRID) [PMID 35384245]; LOXL2 (BioGRID) [PMID 31409639]; LRRC59 (BioGRID) [PMID 31536960]; LRRK2 (IntAct) [PMID 31046837]; LRSAM1 (BioGRID) [PMID 33961781]; LTK (IntAct/BioGRID) [PMID 35384245]; MAPK8 (IntAct/BioGRID) [PMID 21988832]; MAPT (IntAct) [PMID 35063084]; MEN1 (BioGRID) [PMID 35850772]; MERTK (IntAct/BioGRID) [PMID 35384245]; MOB2 (BioGRID) [PMID 35831314]; MSX2 (BioGRID) [PMID 35356984]; MYC (IntAct) [PMID 21150319]; NAPA (IntAct) [PMID 28877994]; NAPG (IntAct) [PMID 28877994]; NDRG1 (IntAct/BioGRID/HPRD) [PMID 17220478].
HSD17B4 interacts with NF2 (BioGRID) [PMID 26549023]; NFX1 (BioGRID) [PMID 31059266]; NHLRC2 (BioGRID) [PMID 30397336]; NMRAL1 (BioGRID) [PMID 31796584]; NR2C2 (BioGRID) [PMID 30463901]; NR3C1 (BioGRID) [PMID 35124280]; NRAS (IntAct/BioGRID) [PMID 30194290]; NTRK1 (BioGRID) [PMID 25921289]; ONECUT1 (BIND) [PMID 14988562]; PAK4 (IntAct) [PMID 29100370]; PARS2 (BioGRID) [PMID 31536960]; PDHA1 (IntAct/BioGRID) [PMID 29128334]; PDHX (BioGRID) [PMID 31536960]; PEX14 (IntAct/BioGRID) [PMID 21525035, 34079125]; PEX3 (BioGRID) [PMID 34079125]; PEX5 (BioGRID) [PMID 20178365, 22002062, 30378028]; PGAM5 (BioGRID) [PMID 31536960]; PHB2 (BioGRID) [PMID 31536960]; PHGDH (IntAct) [PMID 28877994]; PHYH (BioGRID) [PMID 33961781]; PIAS1 (BioGRID) [PMID 34537242]; PLEK (IntAct) [PMID 19722192]; PLEKHA4 (BioGRID) [PMID 31091453]; PLEKHA7 (IntAct) [PMID 28877994]; PPM1A (IntAct/BioGRID) [PMID 27880917].
HSD17B4 interacts with PRDX3 (BioGRID) [PMID 31536960]; PRKN (BioGRID) [PMID 32929329, 35256949]; PTBP3 (IntAct) [PMID 22575643]; PTPN11 (IntAct) [PMID 35384245]; PXMP2 (BioGRID) [PMID 34079125]; PYGL (BioGRID) [PMID 35831314]; RACGAP1 (IntAct/BioGRID) [PMID 26496610]; RACK1 (BioGRID) [PMID 22939629]; RARS1 (BioGRID) [PMID 31536960]; RBM39 (BioGRID) [PMID 28302793]; RC3H1 (BioGRID) [PMID 23663784]; RC3H2 (BioGRID) [PMID 23663784]; RECQL4 (BioGRID) [PMID 29229926]; RELB (IntAct) [PMID 14743216]; RHOT2 (BioGRID) [PMID 32877691]; RNF113A (BioGRID) [PMID 35819319]; ROR1 (IntAct/BioGRID) [PMID 35384245]; RPGRIP1 (IntAct/BioGRID) [PMID 26638075]; RPN1 (IntAct) [PMID 28877994]; RPRD1B (IntAct) [PMID 28877994]; RPSA (IntAct) [PMID 28877994]; RRBP1 (IntAct) [PMID 28877994]; RSPRY1 (IntAct) [PMID 28877994]; SAFB (IntAct) [PMID 28877994]; SCARNA22 (BioGRID) [PMID 22751105].
HSD17B4 interacts with SCCPDH (BioGRID) [PMID 31536960]; SCP2 (IntAct/BioGRID) [PMID 22939629, 30021884]; SDC4 (IntAct) [PMID 28877994]; SDHA (IntAct/BioGRID) [PMID 29128334]; SEC13 (IntAct) [PMID 28877994]; SEC23A (IntAct) [PMID 28877994]; SEC23B (IntAct) [PMID 28877994]; SEC24C (IntAct) [PMID 28877994]; SEH1L (IntAct) [PMID 28877994]; SEMA7A (IntAct) [PMID 28877994]; SEPHS1 (IntAct) [PMID 28877994]; SEPTIN2 (IntAct) [PMID 28877994]; SEPTIN7 (IntAct) [PMID 28877994]; SERPINH1 (IntAct) [PMID 28877994]; SET (IntAct) [PMID 28877994]; SETD1A (IntAct) [PMID 28877994]; SF1 (IntAct) [PMID 28877994]; SFPQ (IntAct) [PMID 28877994]; SGF29 (IntAct) [PMID 28877994]; SGK3 (BioGRID) [PMID 33762355]; SGTA (IntAct) [PMID 28877994]; SH3GL1 (IntAct) [PMID 28877994]; SH3KBP1 (IntAct) [PMID 28877994]; SHKBP1 (IntAct) [PMID 28877994]; SIPA1L3 (IntAct) [PMID 28877994].
HSD17B4 interacts with SKP2 (BioGRID) [PMID 33762355]; SLBP (IntAct) [PMID 28877994]; SLC25A13 (BioGRID) [PMID 31536960]; SLX4 (BioGRID) [PMID 37071664]; SMN1 (IntAct) [PMID 28877994]; SMN2 (IntAct) [PMID 28877994]; SMTN (IntAct) [PMID 28877994]; SNCA (BioGRID) [PMID 17893145]; SNRNP70 (IntAct) [PMID 28877994]; SNW1 (IntAct) [PMID 28877994]; SNX9 (IntAct) [PMID 28877994]; SORBS1 (IntAct) [PMID 28877994]; SORBS2 (IntAct) [PMID 28877994]; SORT1 (IntAct/BioGRID) [PMID 26496610]; SPATA7 (BioGRID) [PMID 31536960]; SPINT1 (IntAct) [PMID 28877994]; SPOP (BioGRID) [PMID 33762355]; SPTAN1 (IntAct) [PMID 28877994]; SPTBN1 (IntAct) [PMID 28877994]; SQSTM1 (IntAct) [PMID 28877994]; SRC (IntAct) [PMID 28877994]; SRRM2 (IntAct) [PMID 28877994]; SRRT (IntAct) [PMID 28877994]; SSBP1 (BioGRID) [PMID 22939629]; SSR1 (IntAct) [PMID 28877994].
HSD17B4 interacts with STAT1 (IntAct) [PMID 26966684]; STAU1 (BioGRID) [PMID 23125841, 30948266]; STIP1 (BioGRID) [PMID 33239621]; STOML2 (IntAct) [PMID 28877994]; STON2 (IntAct) [PMID 28877994]; TAGLN (IntAct) [PMID 32774160]; TIAM1 (IntAct) [PMID 35914814]; TP53 (BioGRID) [PMID 32807901]; TRIM59 (BioGRID) [PMID 33961781]; TRIM67 (BioGRID) [PMID 36215168]; TUBA1A (IntAct/BioGRID) [PMID 29568061]; TYSND1 (IntAct) [PMID 22002062]; UBA5 (IntAct/BioGRID) [PMID 20562859]; UBC (BioGRID) [PMID 16196087]; VAMP2 (BioGRID) [PMID 22939629]; VWA8 (BioGRID) [PMID 32877691]; WDR5 (BioGRID) [PMID 33022573]; XRCC6 (BioGRID) [PMID 31536960]; ZDHHC5 (IntAct) [PMID 31402609]; ZRANB1 (BioGRID) [PMID 35944360].